Thrichomys pachyurus: curated Gene Ontology annotations
Source: UniProt-GOA
Evidence codes: ISS sequence or structural similarity

mitochondrial inner membrane (cellular component, GO:0005743)
- MT-CYB (Cytochrome b): located in, ISS
